Organism: Mus musculus
Source: miEAA, GO Annotations indirect mature

microRNAs (21):
mmu-miR-1187, mmu-miR-1198-5p, mmu-miR-124-3p, mmu-miR-142a-3p, mmu-miR-149-5p, mmu-miR-21a-5p, mmu-miR-26a-5p, mmu-miR-297a-5p, mmu-miR-297b-5p, mmu-miR-297c-5p, mmu-miR-30e-5p, mmu-miR-380-3p, mmu-miR-466a-5p, mmu-miR-466d-5p, mmu-miR-466e-5p, mmu-miR-466i-5p, mmu-miR-466k, mmu-miR-466l-5p, mmu-miR-466p-5p, mmu-miR-511-3p, mmu-miR-9-5p

microRNA set: negative regulation of vascular endothelial growth factor signaling pathway (GO:1900747)
